Disease: Uncombable hair syndrome
Species: Homo sapiens
Database: Orphanet rare diseases and associated genes
Description: Uncombable hair syndrome (UHS), or pili trianguli et canaliculi, is a rare scalp hair shaft dysplasia.
Identifier: ORPHA:1410
Parent terms: is a Isolated hair shaft abnormality

Associated genes (2):
- PADI3 (peptidyl arginine deiminase 3): disease-causing germline mutation(s) (loss of function), PMID:27866708
- TGM3 (transglutaminase 3): disease-causing germline mutation(s) (loss of function), PMID:27866708
